Transcription factor: TAL2 (TAL bHLH transcription factor 2)
Species: Homo sapiens
Database: ChEA3 tissue library, circulatory
Content: genes co-expressed with the factor in samples of this tissue

Co-expressed genes (300):
GUCA1B, KPTN, AC068134.10, PRR22, ZNF408, PHC2, NOC4L, ARHGAP39, DDN, SLC66A1, PFN1, RHBDD2, TRMT61A, RP11-250H24.2, TMEM222, ZNF777, MRPL4, ADRM1, PISD, GET4, CCDC137, FAM86C1P, ROPN1L, ATXN7L2, CNPPD1,
TIGD3, AOC2, SGTA, SIRT6, OGFR, DOHH, SPOUT1, UBE2J2, CYREN, FAM209A, RCE1, RELB, TRIP10, MRPL38, BSG, ZNF296, EMC9, PRICKLE3, HPX, CLASRP, AMH, YDJC, PDRG1, CLUH, TBC1D25,
DNTTIP1, EEFSEC, C7orf57, NFKBIB, ENTR1, BCL2L1, WASH7P, DECR2, POLR2E, RNPS1, SLC25A39, MTG2, CCNO, NOC2L, SLC52A2, TTC9B, GALR2, KLF16, SCAMP3, GNG3, RSPH1, TFE3, RNF126, CCDC124, RANGAP1,
PEX14, PPAN-P2RY11, POLDIP2, RBM42, BOP1, ERAS, ZNF598, C1QTNF12, EMC6, FBXL6, CRTC2, C1orf159, ARHGAP33, RRP9, R3HDM4, FAM110A, SNX8, MRPL12, ZDHHC18, MRPS2, ZC3H3, KATNB1, ZSCAN12P1, RPL8, KCTD13,
MIIP, MANBAL, NOP2, OSGIN1, KLC2, UCK1, PERM1, NSFL1C, NRL, RBCK1, SMYD5, ENDOU, SIRT7, TAF6, AP5Z1, SUPT5H, C19orf47, MECR, YRDC, PPCDC, TICAM1, TMEM86B, C19orf48P, COL11A2, GNB2,
ZNF335, SPSB2, ASCC2, PYY2, DDX28, DPH2, FOXD4, RHOT2, ADPRS, VSIG10L, HSPBP1, GPBAR1, ITPA, SLC5A11, GPR137, ZNF593, ACOT7, CORT, RPS19BP1, TFAP2E, ECE2, F12, ACD, KRT8P12, TMUB1,
SPATA2L, GRK6, RP11-2C24.5, FRS3, RRP1, PPFIA3, CLDN6, CCDC9, U2AF2, ZNF837, BMP8A, BRMS1, PES1, NUDC, SLC39A3, PDCD2L, MT2A, RPUSD1, DGCR6L, FAM174C, ZNF628, C1GALT1C1L, CNIH2, ZDHHC12, AURKAIP1,
CCDC22, DUSP9, BCL2L12, GMEB2, PPP1R16A, SF3B4, MDH2, PEMT, CFAP77, SLC3A2, SLC25A28, CDKN2A, ARMC7, REM2, SNAPC4, MLF2, PUS1, GRINA, MRPL28, CIZ1, DNAAF3, EXOSC5, AMIGO3, NSUN5, SMKR1,
CHMP1A, PTPA, C6orf136, GSK3A, RP11-392E22.9, DEF8, ARHGDIA, PMVK, ANO7L1, MRGBP, ATP6V0E2, AIMP2, FBXO17, AAMP, RP11-392E22.5, EBI3, GNMT, TMEM11, RHBDD3, ARTN, C19orf25, LPAR2, LRWD1, UTP4, LRFN4,
POMT2, ATAD3A, SPDYE17, AIFM1, FAM90A25P, IRAK1, LRFN1, ATP6V0C, STK11IP, PRDM12, MYBBP1A, GPATCH3, MTX1, SPNS1, NSMF, DCAF4, EIF6, REEP4, HSD17B10, AXIN1, RAPGEFL1, LHB, RELA, SRM, GPKOW,
HOXB9, TENT5B, FCF1P2, SHBG, TIMM17B, MCAT, GSS, ZSCAN21, RALY, RP11-81A22.5, DUS1L, TRAF4, CIB2, ASIC3, PAXX, ITPKA, ADISSP, PELP1, SART1, OTUB1, BYSL, TSEN54, NAPA, ULK3, HRAS,
MRPS12, ADCK1, AATF, VPS4A, TMEM177, ATG4B, STRN4, KTI12, ZGPAT, BCL7B, ASB6, PUF60, KLHL17, REEP6, PAM16, CD320, ZNF696, CFAP410, CMTM2, TMEM191B, GPR3, EOLA2, GFER, FAM222A, HUS1B
